# postsynaptic specialization

Organism: Mus musculus
Source: miEAA, miRPathDB GO Cellular component mature

microRNAs (2):
- mmu-miR-142a-5p
- mmu-miR-3964
